# basement membrane organization

Organism: Rattus norvegicus
Source: Gene Ontology annotations
Aspect: biological process
Evidence codes: IBA biological aspect of ancestor; IEA electronic annotation; ISO sequence orthology; ISS sequence or structural similarity

A process that is carried out at the cellular level which results in the assembly, arrangement of constituent parts, or disassembly of the basement membrane.

Genes annotated directly (4):
- Phldb1 (pleckstrin homology-like domain, family B, member 1): involved in, IBA; ISO
- Flrt2 (fibronectin leucine rich transmembrane protein 2): involved in, ISS; ISO
- Dag1 (dystroglycan 1): acts upstream of or within, ISO | involved in, IEA; ISO
- Phldb2 (pleckstrin homology-like domain, family B, member 2): involved in, IBA; IEA; ISO

Genes annotated directly: acts upstream of or within, ISO (16):
Cav1, Cav2, Col6a1, Ext1, Fkrp, Fktn, Fshr, Gas2, Large1, Mmp11, Pmp22, Pomgnt1, Pomt2, Ric8a, Spint2, Tfap2a

Genes annotated directly: involved in, IEA; ISO (4):
- Pxdn (peroxidasin)
- Fermt1 (FERM domain containing kindlin 1)
- Hmcn1 (hemicentin 1)
- Col4a1 (collagen type IV alpha 1 chain)

Genes annotated directly: involved in, ISO (5):
- Clasp2 (cytoplasmic linker associated protein 2)
- Prickle1 (prickle planar cell polarity protein 1)
- Itgb1 (integrin subunit beta 1)
- Clasp1 (cytoplasmic linker associated protein 1)
- Col3a1 (collagen type III alpha 1 chain)

Further genes annotated to more specific terms (10):
Cma1 Lamb2 Megf9 Lamb1 Ramp2 Plod3 Hpn Lamb3 Ctss Ntn4

Identifier: GO:0071711
Synonyms: basement membrane organisation
Parent terms: is a extracellular matrix organization
Child terms with annotated genes: basement membrane disassembly (3); basement membrane assembly (8)
